Relations of Homo sapiens CES5A in MSigDB transcription factor motif sets, through Pathway Commons

CES5A has its expression controlled by GFI1; HNF1A; POU2F1.